Gene list: epiphysis
Species: Danio rerio
Database: FishEnrichr library Phenotype GeneRIF
Set type: genes linked to the term through PubMed papers that mention both

Genes (14):
rxfp1, cart1, tac1, elovl4b, ddc, nectin1a, nxph1, ihha, nectin1b, tp63, unc119a1, prune2, elovl4a, crmp1
